regulation of megakaryocyte differentiation
Homo sapiens, Gene Ontology annotations

Any process that modulates the frequency, rate or extent of megakaryocyte differentiation.

Identifier: GO:0045652
Parent terms: is a regulation of myeloid cell differentiation
Regulates: regulates megakaryocyte differentiation
Child terms with annotated genes: negative regulation of megakaryocyte differentiation (6); positive regulation of megakaryocyte differentiation (11)
Aspect: biological process
Evidence codes: IDA direct assay; IEA electronic annotation; ISS sequence or structural similarity; TAS traceable author statement

Genes annotated directly (7):
- CNOT4 (CCR4-NOT transcription complex subunit 4): involved in, IDA PMID:26575292
- EIF6 (eukaryotic translation initiation factor 6): involved in, ISS; IEA
- L3MBTL1 (L3MBTL histone methyl-lysine binding protein 1): involved in, IDA PMID:18474616
- MEF2C (myocyte enhancer factor 2C): involved in, ISS
- PRMT1 (protein arginine methyltransferase 1): involved in, IDA PMID:26575292; TAS
- PRMT6 (protein arginine methyltransferase 6): involved in, TAS
- RBM15 (RNA binding motif protein 15): involved in, IDA PMID:26575292

Further genes annotated to more specific terms (16):
CIB1, FAXDC2, H4C1, HMGB2, KDM1A, MIR486-1, MTURN, MYB, PF4, PITHD1, RAB7B, RCOR1, SCIN, TESC, THPO, ZNF16
